Organism: Candida dubliniensis CD36
Source: Gene Ontology annotations
Aspect: biological process
Evidence codes: IEA electronic annotation

Genes annotated directly (1):
- CD36_32280 (uncharacterized protein): acts upstream of or within, IEA

GO term: astral microtubule anchoring at mitotic spindle pole body
Any process in which an astral microtubule is maintained in a specific location in a cell by attachment to a mitotic spindle pole body. Microtubules attach to spindle pole bodies at the minus end.
Identifier: GO:1990734
Parent terms: is a microtubule anchoring at spindle pole body
